negative regulation of membrane tubulation (GO:1903526)
Mus musculus, miEAA, GO Annotations indirect mature

microRNAs (3):
- mmu-miR-34b-5p
- mmu-miR-30e-5p
- mmu-miR-124-3p
